midchain alkane hydroxylase activity
Arabidopsis thaliana, Gene Ontology annotations

Catalysis of the conversion of an alkane to a secondary alcohol.

Identifier: GO:0080133
Parent terms: is a oxidoreductase activity, acting on paired donors, with incorporation or reduction of molecular oxygen, reduced iron-sulfur protein as one donor, and incorporation of one atom of oxygen
Aspect: molecular function
Evidence codes: IMP mutant phenotype

Genes annotated directly (1):
- CYP96A15 (cytochrome P450, family 96, subfamily A, polypeptide 15): enables, IMP PMID:17905869
